# regulation of SREBP signaling pathway

Organism: Homo sapiens
Source: Gene Ontology annotations
Aspect: biological process
Evidence codes: IEA electronic annotation; ISS sequence or structural similarity

Any process that modulates the frequency, rate or extent of the SREBP signaling pathway.

Genes annotated directly (1):
- AMFR (autocrine motility factor receptor): involved in, ISS; IEA

Further genes annotated to more specific terms (7):
- INSIG2 (insulin induced gene 2)
- SPRING1 (SREBF pathway regulator in golgi 1)
- FBXW7 (F-box and WD repeat domain containing 7)
- MIR96 (microRNA 96)
- ZBTB7B (zinc finger and BTB domain containing 7B)
- INSIG1 (insulin induced gene 1)
- PAQR3 (progestin and adipoQ receptor family member 3)

Identifier: GO:2000638
Synonyms: regulation of SREBP-mediated signaling pathway; regulation of SREBP-mediated signalling pathway
Parent terms: is a regulation of cellular response to stress; is a regulation of intracellular signal transduction
Regulates: regulates SREBP signaling pathway
Child terms with annotated genes: negative regulation of SREBP signaling pathway (3); positive regulation of SREBP signaling pathway (4)
